TG(20:4(5Z,8Z,11Z,14Z)/20:4(8Z,11Z,14Z,17Z)/20:5(5Z,8Z,11Z,14Z,17Z))
Homo sapiens, Harmonizome dataset HMDB Metabolites of Enzymes

Link: http://www.hmdb.ca/metabolites/HMDB54294
Set type: metabolite
Association: protein-metabolite associations by manual literature curation
Measurement: association by literature curation

Genes (34):
APOA1, APOA4, APOA5, APOB, APOC3, APOE, CD36, CEL, CES1, CETP, CPT1A, CPT1B, CPT2, DGAT1, DGAT2, LIPA, LIPC, LIPE, LIPF, LIPG, LPL, MGLL, MOGAT1, MOGAT2, MOGAT3,
MTTP, P4HB, PLB1, PNLIP, PNLIPRP1, PNLIPRP2, PNPLA3, PNPLA4, SLC27A1
